Organism: Xenopus laevis
Source: Alliance of Genome Resources disease annotations
Evidence codes: IEA electronic annotation

Associated genes (1):
- c2cd3.S (C2 calcium-dependent domain containing 3 S homeolog): implicated via orthology, IEA based on C2CD3 (Hsa)

Disease: orofaciodigital syndrome XIV
An orofaciodigital syndrome that is characterized by severe microcephaly, trigonocephaly, severe intellectual disability and micropenis, in addition to oral, facial and digital malformations (gingival frenulae, lingual hamartomas, cleft/lobulated tongue, cleft palate, telecanthus, up-slanting palpebral fissures, microretrognathia, postaxial polydactyly of hands and duplication of hallux) that has material basis in homozygous or compound heterozygous mutation in the C2CD3 gene on chromosome 11q13.
Identifier: DOID:0060958
Synonyms: C2CD3-RELATED CONDITION; C2CD3-RELATED DISORDERS; OFD14; orofaciodigital syndrome 14; OROFACIODIGITAL SYNDROME TYPE 14
Parent terms: is a autosomal recessive disease; is a orofaciodigital syndrome
